# adenoid squamous cell carcinoma

Organism: Rattus norvegicus
Source: Rat Genome Database disease ontology annotations
Evidence codes: ISO sequence orthology

A squamous cell carcinoma that is characterized by a tubular microscopic pattern and keratinocyte acantholysis.

Genes annotated directly (1):
- Hnf1a (HNF1 homeobox A): ISO PMID:10489374

Identifier: DOID:5524
Synonyms: acantholytic squamous cell carcinoma; adenoacanthoma; adenocarcinoma with squamous metaplasia; pseudoglandular squamous carcinoma
Parent terms: is a tonsil squamous cell carcinoma
